GO term: GPI-mannose ethanolamine phosphate phosphodiesterase activity
Species: Homo sapiens
Database: Gene Ontology annotations
Description: A phosphoric diester hydrolase activity that removes the ethanolamine phosphate from mannose 2 of a GPI anchor.
Identifier: GO:0062050
Parent terms: is a phosphoric diester hydrolase activity
Aspect: molecular function
Evidence codes: ISS sequence or structural similarity

Genes annotated directly (1):
- MPPE1 (metallophosphoesterase 1): enables, ISS
